LP1
Homo sapiens, Harmonizome dataset DepMap CRISPR Gene Dependency

Plasma Cell Myeloma cell line (Cancer Dependency Map)

Link: https://depmap.org/portal/cell_line/ACH-000204
Set type: cell line
Association: gene-cell line associations by sensitivity of cell line to gene knockdown
Measurement: relative cell proliferation

Genes (777):
VAMP4, OR6Q1, ARL5B, CD244, NR1I3, OR8D1, ADAM15, CRNN, CPEB3, CFAP45, GPA33, ZBTB38, ITLN2, SLC25A36, FCRL2, COX7A2L, AHCYL2, F13B, GORAB, OR1K1, REEP4, MNDA, CA3, SLC38A5, CD1C,
CASQ1, TCHHL1, S100A1, UHMK1, ABCA12, CD1D, AKR1D1, FCRLA, OR8H2, OR10R2, CD1B, MRO, SPTA1, S100A6, TOMM40L, CD84, UPF3B, RXRG, FOXJ2, MAF, OR5P3, DENND1B, YY1AP1, ISX, FCRL6,
MATN2, PRDM1, SELE, MIER3, SCARA3, CD1E, LY9, IRF2, ETV3L, TCF4, ALG9, UGT1A3, PGAP1, AKR1C3, DUSP23, ZNF665, COL4A3, DIP2A, GPR52, TAGLN2, OR13C3, MEF2C, PIM2, MARCHF11, RSPH3,
OR13C8, NTRK1, CREG1, TBX19, ATP1A4, SPANXN5, SETBP1, LCE4A, APOA2, AGPAT1, ELL2, MSMO1, ANXA9, RNF19A, XPO4, HERPUD1, SCHIP1, ALDH2, FCRLB, ANKRD53, KLF2, OR5D16, TSACC, HUNK, CD5L,
MME, KDM7A, PITPNB, RABGAP1L, PCDHB5, STMN2, MCM9, OR5B3, LRRC30, BNIPL, NEU2, SELP, LUZP1, OR5B17, SMARCD2, SMAD7, TCHH, MPDU1, SLTM, PHC3, POU2AF1, GALNTL5, THBS3, RGS21, TPSG1,
POLR3G, FASTKD4, NTMT2, PITHD1, SKIL, SLAMF9, GYG1, RGS22, OLFML2B, ADCY10, MAPKAPK5, DENND1C, IQCB1, GSTCD, SORBS1, ELOVL2, LENEP, WNT5B, MAP3K7CL, ACSM1, USF1, S100A12, CYP4F2, TMEM107, CD109,
OPTN, CTBP1, CSMD3, OSBPL9, GBA1, IRS1, TPSAB1, OR4M1, TMEM70, LPIN3, DGLUCY, ATP2C1, ANO2, ALLC, TPD52L3, FMO3, CLEC4E, ANKRD16, CLEC4C, SULT2A1, FEM1B, IPMK, ITGA8, PRRC2C, RFX4,
ATP1A2, UBE2D4, CCND2, HADHA, OR2M2, CLEC12A, MAGEA6, SELENOK, TP53BP1, CYLD, NUP37, OR10H2, PCDHGA9, OR9Q2, SPMIP5, RPTN, SRGAP3, SYBU, OR7C1, HPRT1, CHD3, GPR180, ZNFX1, IFNA21, FBXW10B,
CD52, FCRL1, RUNX2, TSPAN8, OR51A4, STX8, GCLC, MTRF1, GRID2, VPS50, FBXO43, C16orf46, RORC, STK25, TMEM79, TMCO4, IRF4, EFHD1, DNAJB11, OR5AS1, SPRR3, FXYD6, BCAS1, FLI1, TMEM233,
ATP1B1, ATF7IP, CPD, MUCL1, POU2F1, DDR1, SNX30, C6, CRYGA, SUCNR1, KRTAP23-1, SNX19, H2BW1, FCRL3, VDAC2, CARTPT, ELAC1, CRYGS, IDE, C14orf93, OR2A5, SLC5A3, EXOG, VPS8, RIT1,
C7orf33, LRP8, LYRM9, SMAGP, SV2A, GLIS2, SCLY, GIP, CYP11A1, SAFB2, IGFL2, INSR, ARL14EP, CYP4F22, POGK, KIF5B, OR4D5, ECM1, GAREM2, CHD7, SEPTIN12, PDSS2, PROSER1, ELF2, MAGEB3,
IFT80, PKP2, CPO, SYT1, TRIM49D1, IKZF1, PECR, KRTAP20-3, MED13L, FRMD7, ERICH4, IQGAP2, AAAS, OR51I2, GALNT7, AZIN1, OR1A2, VSIG8, KIAA1191, NONO, OR4C6, DNAH9, LIPT1, CDK18, CNPY2,
SLCO2A1, SIVA1, TRIM46, OR1L8, SNX29, ANXA13, DPM1, SRPK2, LHX5, RSPH4A, TUBA4A, COL6A6, PGLYRP3, THEMIS2, RPA4, FSCN3, SNN, LAT, EDRF1, APOL3, NFU1, CLEC4A, SYNPO2, EPS15, KRTAP10-2,
RAP2B, HAX1, PHYH, C22orf23, PHF10, GABRP, ACAD9, FOXN1, PRR9, ZNF28, NMNAT3, ASPG, OR8H3, HDAC1, NR0B2, ZNF420, ANGPTL8, FANCD2, AKR1C4, TMEM67, LOXL2, IL27, RALBP1, SOFU1, TPM3,
NR2C2, IFNA14, H1-4, CPED1, SLPI, ADNP2, UQCC4, RFX5, STK11, BTBD9, NTAN1, GJA1, WFDC5, CREBBP, DNAAF5, OR6A2, CLDN1, C2orf66, BRPF1, CGN, KBTBD2, WNT10A, TRIM10, MINDY2, DENND6A,
KMT2E, SCARF1, BACE2, CFAP418, RFWD3, PCDHA13, TXNDC11, SLC25A44, FAM162A, ZNF839, TGFBRAP1, CACYBP, KLHL20, ZNF526, PFKFB1, SFT2D2, TMEM178B, MARCHF4, GNA15, ANKRD24, RAMP1, HMGN5, HOATZ, KRTCAP2, SHOX2,
SLC16A1, FBXO11, NCR3LG1, DYNC2I2, KCNAB1, DHX57, OSBPL11, HEMK1, PTPRN, CCDC117, SNX27, OR6V1, OR2AE1, OR5B21, PRKN, FLCN, CCRL2, TNFRSF10C, EAF2, OR1Q1, TFB1M, WHR1, HMGCL, PRELP, ITPK1,
KSR1, DPYSL5, MUC20, SHC4, SMG8, ARID1A, PM20D1, ZNF592, TNFRSF8, MRPS33, TTPA, PLSCR2, AGBL3, NPTN, HDAC2, FUCA1, EIF4G3, EFCAB11, QNG1, SLIRP, GLRB, TRIM5, MR1, HJV, AK2,
LCE3A, SLC38A1, SLC20A1, FANCI, ARMCX1, VOPP1, PCDHB14, MCM8, RMDN3, STK11IP, KDSR, TOX2, UBE2G1, DPF3, USP40, KRTAP10-1, VRTN, TRDN, ZNF354C, ENSA, SH3GL3, SEL1L2, MTFMT, ERLEC1, MCAT,
MED23, RAB19, ZNF417, PPP2R2C, SLC31A1, STARD6, SGPP2, RDH8, SCNN1G, CGAS, ADCYAP1, FDX1, OR51S1, SLIT2, C4orf46, DOT1L, FURIN, ZNF587, LAMP3, LPCAT4, RCOR1, FBXO38, OR8U1, DMAC2, FASTKD5,
AICDA, FBXO36, MED16, CYP19A1, CIMIP6, ZGLP1, FRAT2, MMD, FGFBP1, UBE2Q1, TMEM52B, TMEM44, MACROH2A2, MANF, CUTA, OR52E8, LIPK, TBC1D22A, ARHGAP30, TOMM70, ING5, OR6B1, DVL1, ALAS1, CYP1A1,
PPCS, RAB5C, CDCA3, UGT1A8, NDUFA9, XYLT1, EIF4EBP2, CDK5R2, F11R, NPPC, SLC2A14, MRRF, SERINC4, COPS7B, MYO1E, ZNF436, TMEM40, UBE2J1, NBL1, SLC8A3, PRLR, PBX1, CHUK, OR4F15, DSTN,
YIPF3, DUSP22, GPR22, CLNK, HAS3, CD7, ATAD5, B3GNT2, CCDC9B, SLC67A1, MANEA, BBS7, HSPB7, GPR161, NDUFAF7, NDUFA3, BEST3, THEM5, APRT, CBFB, RELB, NDUFA1, FAT4, LANCL1, INHBA,
ACKR3, MPV17L, METTL25B, SLC25A38, SYT17, NDUFAF5, NDUFB5, KAZN, NTF4, KRTAP12-4, HK2, SPATA2, FES, RAB12, MED25, GLIPR1L2, DNM3, KCTD14, PGM3, SLC30A5, XAGE3, CHRNA9, OR5A2, RASGRP1, OR4A16,
LRTM1, ATP1B3, OR10W1, DYTN, COLQ, HIGD2A, LMAN1L, HAO2, SUPT20H, CDC20B, NALCN, GPATCH3, LYSET, GP9, CCL20, THRAP3, RAB14, PRDM5, ZNF350, ARMC10, IGF1R, TMEM255B, PTPRZ1, OR7E24, RMND1,
WDR53, ARPP21, UVSSA, GZMA, RHOT2, PNKD, HSD17B6, KIRREL1, DMXL1, TAC4, ZNF311, C16orf96, SLC22A25, PHACTR2, PROZ, NAA38, VEGFC, OR2AG2, HEATR3, ZNF705B, CD48, CCNC, FLACC1, DLD, ZSWIM1,
RGS2, OR1M1, TMEM45B, IFITM5, ABCC9, TOR3A, RTP1, BRINP3, STMN3, SYT11, TMEM64, LYSMD1, H2AC21, TRIM34, AP3B1, RHBDL2, CCDC63, SIK3, ECSIT, NUP35, CRYGB, DNAL1, MORN5, ZNF790, FBXW12,
SLC19A2, PDE6A, EPS15L1, ZNF568, OPRL1, FNIP1, SUMO1, MAPDA, KMT2A, CDKL4, NBR1, TJP3, PTH2R, TNP1, PDE12, OCLN, ABHD16A, CSRP1, LTAP1, ZNF596, ZNF214, HAPLN2, KRTAP3-1, RSAD2, PRAMEF20,
AQP4, PCDHGA4, ACTBL2, UBE2G2, SLC2A9, TUBB4A, C2orf72, BTNL3, KLHL38, TFAP2C, MLLT3, OR52B6, GSTO1, APBA2, RAB17, DPM3, GARIN3, KLK7, OR5B12, TEKT2, UNC13B, RGS7BP, ZDHHC15, RAD51B, IFI27,
CYTH2, OBSL1, CCDC71L, RESP18, TESPA1, AGFG1, PLPP1, KRTAP29-1, ELOF1, DAXX, CA9, MIX23, ATXN7, MFF, ADORA1, RBSN, DNAJB7, RIMS2, MKRN3, CCL25, CCDC90B, ASCL3, PMM2, OR51Q1, ZNF281,
MTRF1L, ZBTB40, RPUSD3, ZNF112, RAB33B, SLC25A1, SEBOX, MEF2D, IAH1, SMIM15, CHMP4C, SOCS5, BNC1, KPNA2, VPS39, TRIM14, POT1, TCL1A, ARHGEF16, PLEKHM3, FAM133A, TUFM, C8orf58, TMEM97, S100A16,
WASHC2A, PIP4P2
